# HJURP (Holliday junction recognition protein)

Organism: Homo sapiens
Source: TransmiR v3, ChIP-seq

Level 2: binding at a promoter supported by high-throughput data (1):
- hsa-mir-4485
